Organism: Homo sapiens
Source: Enrichr library Rummagene transcription factors
Set type: gene sets mined from supplementary tables of open-access papers
Resource: https://rummagene.com/

Genes (11):
PINLYP KCNN4 ZNF428 ZNF575 PLAUR LYPD5 ZNF880 ETHE1 ZNF45 IRGQ ZNF235

Gene list: PMC10350496-Datasheet1.pdf-9-ZNF230 ZNF230
Study: PMC10350496
